GO term: hydrolase activity, acting on carbon-nitrogen (but not peptide) bonds
Species: Candidozyma auris
Database: Gene Ontology annotations
Description: Catalysis of the hydrolysis of any carbon-nitrogen bond, C-N, with the exception of peptide bonds.
Identifier: GO:0016810
Parent terms: is a hydrolase activity
Child terms with annotated genes: hydrolase activity, acting on carbon-nitrogen (but not peptide) bonds, in linear amides (15); hydrolase activity, acting on carbon-nitrogen (but not peptide) bonds, in cyclic amides (5); hydrolase activity, acting on carbon-nitrogen (but not peptide) bonds, in linear amidines (8); hydrolase activity, acting on carbon-nitrogen (but not peptide) bonds, in cyclic amidines (9); deaminase activity (12)
Aspect: molecular function
Evidence codes: IEA electronic annotation

Genes annotated directly: enables, IEA (10):
CJI97_002598, B9J08_003838, CJI97_000863, CJI97_003938, B9J08_004841, B9J08_005028, B9J08_004884, B9J08_005264, CJI97_004611, CJI97_002924

Further genes annotated to more specific terms (43):
B9J08_000298, B9J08_000319, B9J08_000752, B9J08_000845, B9J08_000898, B9J08_001950, B9J08_002449, B9J08_002577, B9J08_002587, B9J08_002594, B9J08_002885, B9J08_002917, B9J08_003837, B9J08_004289, B9J08_004292, B9J08_004747, B9J08_005067, B9J08_005078, B9J08_005309, CJI97_000299, CJI97_000319, CJI97_000916, CJI97_001289, CJI97_001993, CJI97_002121,
CJI97_002132, CJI97_002511, CJI97_002641, CJI97_002819, CJI97_002941, CJI97_002991, CJI97_003469, CJI97_003537, CJI97_003839, CJI97_003910, CJI97_003911, CJI97_004351, CJI97_004354, CJI97_004361, CJI97_004921, CJI97_005152, CJI97_005163, CJI97_005393
